GO0060024 rhythmic synaptic transmission
Rattus norvegicus, miEAA, miRWalk GO mature

microRNAs (3):
rno-miR-132-3p, rno-miR-21-5p, rno-miR-494-3p
